Organism: Homo sapiens
Source: Enrichr library Rummagene kinases
Set type: gene sets mined from supplementary tables of open-access papers
Resource: https://rummagene.com/

Genes (23):
APOD, BHLHE40, CFD, CNTNAP3, CNTNAP3B, CNTNAP3C, FOS, GRXCR2, IDH2, JUNB, KAZN, NR4A1, NR4A3, NRP1, PCGF3, PLA2G2A, PLN, PRELID2, SLC12A7, TESC, TPM2, USP39, ZFP36

Set: PMC9528698-NIHMS1835045-supplement-Supp Table12 6.Xlsx-Control TTN-Gene TTN
Study: PMC9528698
